protein polyubiquitination
Candida parapsilosis CDC317, Gene Ontology annotations

Addition of multiple ubiquitin groups to a protein, forming a ubiquitin chain.

Identifier: GO:0000209
Synonyms: protein polyubiquitinylation; protein polyubiquitylation
Parent terms: is a protein ubiquitination
Aspect: biological process
Evidence codes: IEA electronic annotation

Genes annotated directly (1):
- CPAR2_806780 (uncharacterized protein): acts upstream of or within, IEA
